Organism: Canis lupus familiaris
Source: Gene Ontology annotations
Aspect: biological process
Evidence codes: IEA electronic annotation

Genes annotated directly (2):
- MCUB (mitochondrial calcium uniporter dominant negative subunit beta): involved in, IEA
- UCP2 (uncoupling protein 2): involved in, IEA

GO term: negative regulation of calcium import into the mitochondrion
Any process that stops, prevents or reduces the frequency, rate or extent of calcium ion import into the mitochondrion.
Identifier: GO:0110099
Parent terms: is a regulation of calcium import into the mitochondrion; is a negative regulation of calcium ion transmembrane transport
Regulates: negatively regulates calcium import into the mitochondrion
